Organism: Mus musculus
Source: miEAA, GO Annotations indirect mature

microRNAs (2):
mmu-miR-122-5p, mmu-miR-124-3p

microRNA set: serotonin biosynthetic process (GO:0042427)
